CTCF (part 2 of 2)
Drosophila melanogaster, GTRD 18.06

Method: at least one ChIP-seq meta-cluster of the factor in the promoter, -1000 to +100 bp from the transcription start site

Bound genes, continued:
gudu, Gug, gukh, gus, gw, gwl, GXIVsPLA2, Gyc76C, Gycalpha99B, Gycbeta100B, Gyf, H, H15, Hacd2, Hacl, Hakai, hang, Hap40, Haspin, HBS1, Hcf, Hcs, hd, HDAC1, hebe,
heca, Hecw, Hel89B, Helz, Hem, HemK1, HemK2, Hen1, hep, heph, HERC2, Herp, Hers, Hexo2, hfw, Hgsnat, HGTX, hh, hid, Hil, HINT1, Hip1, Hipk, HIPP1, Hira,
His2Av, His3.3A, His3.3B, His4r, HisCl1, HisRS, HisT, hiw, Hk, hlk, Hmbs, Hmgcr, HmgD, Hmgs, HmgZ, Hml, Hmt4-20, Hnf4, hng1, hng2, Ho, hob, homer, hop, how,
HP1b, HP1c, HP1D3csd, HP1e, HP5, Hph, hpo, hppy, hpRNA:CR18854, HPS1, HPS4, Hr39, Hr51, Hr78, Hr96, Hrb27C, Hrb87F, hrg, hrm, Hrs, hry, Hs2st, Hs3st-A, Hs6st, Hsc70-3,
Hsc70-4, Hsc70-5, Hsdl2, Hsl, Hsp110, Hsp60A, Hsp68, Hsp70Ba, Hsp83, HSPC300, hth, htk, htl, HtrA2, hts, htt, Hus1-like, HUWE1, hwt, Hydr1, Hyls1, hyx, I-2, Ibf1, Ibf2,
ICA69, ics, ida, Ide, Idgf2, Idgf6, Idh3a, Idh3b, Ids, if, ifc, Ifrd1, IFT20, IFT52, IFT57, Ih, ihog, IleRS, Ilk, Ilp5, Ilp6, IM18, imd, Imp, ImpE3,
ImpL2, inaE, inc, Incenp, Indy, Ing3, Ino80, INPP5E, InR, IntS1, IntS11, IntS12, IntS6, IntS8, inv, Invadolysin, Inx3, Ip259, IP3K1, IP3K2, Ip6k, IPIP, Ipk1, Ipk2, iPLA2-VIA,
Ipp, Ir48c, Ir60b, Ir76a, Irbp, Irbp18, Irc, Ire1, Irk1, Irk3, IRSp53, Iru, IscU, Isha, Iswi, Itgbn, ix, jagn, janA, janB, jar, Jarid2, Jasper, jb, jet,
Jhbp4, jigr1, JIL-1, jim, jing, JMJD4, JMJD5, JMJD6, JMJD7, Jon44E, Jon65Ai, jp, Jra, jumu, Jupiter, jvl, Kah, kairos, Kank, Kap3, Karybeta3, Kat60, kat80, kay, kcc,
Kcmf1, Kdm3, Kdm4B, Kdm5, kdn, Keap1, Kebab, kek1, kek5, kel, ken, kermit, Khc, Khc-73, kibra, kipf, kirre, kis, klar, Klc, klg, Klp10A, Klp3A, Klp64D, Klp68D,
Klp98A, klu, Kmn2, kmr, ko, koi, Kots, KP78a, KP78b, Kpc1, Kpc2, Kr-h2, kra, kraken, kri, krimp, Krn, KrT95D, krz, ksh, kst, ktub, kud, kug, kuk,
Kul, kune, kuz, kz, l(1)10Bb, l(1)G0004, l(1)G0020, l(1)G0289, l(1)G0320, l(2)05287, l(2)05714, l(2)34Fd, l(2)37Bb, l(2)37Cd, l(2)dtl, l(2)efl, l(2)gd1, l(2)k01209, l(2)k05819, l(2)k09022, l(2)k09848, l(2)k09913, l(2)k10201, l(2)k14505, l(2)SH0834,
l(3)04053, l(3)05822, l(3)07882, l(3)72Dn, l(3)73Ah, l(3)76BDm, l(3)L1231, l(3)mbn, l(3)mbt, l(3)psg2, L2HGDH, La, Lac, lace, Lamtor2, LanA, LanB1, LanB2, lap, Lap1, Lar, lark, larp, Larp4B, Las,
Lasp, lawc, lbe, lbk, lbm, LBR, Lcp9, lds, lectin-21Ca, lectin-22C, lectin-28C, Lectin-galC1, Lerp, Letm1, LeuRS, LeuRS-m, levy, lft, lic, lig, lilli, Lim1, lin, lin-28, lin-52,
Lint-1, Lint-O, Liprin-beta, Liprin-gamma, Lipt1, Lipt2, Lis-1, Lk6, Lkb1, lmgA, lmgB, Lmpt, lncRNA:CR30055, lncRNA:CR32027, lncRNA:CR32218, lncRNA:CR32368, lncRNA:CR32582, lncRNA:CR33963, lncRNA:CR34044, lncRNA:CR40465, lncRNA:CR42491, lncRNA:CR42657, lncRNA:CR42719, lncRNA:CR42794, lncRNA:CR42861,
lncRNA:CR43130, lncRNA:CR43148, lncRNA:CR43242, lncRNA:CR43263, lncRNA:CR43358, lncRNA:CR43363, lncRNA:CR43459, lncRNA:CR43496, lncRNA:CR43498, lncRNA:CR43604, lncRNA:CR43607, lncRNA:CR43620, lncRNA:CR43622, lncRNA:CR43626, lncRNA:CR43650, lncRNA:CR43651, lncRNA:CR43655, lncRNA:CR43686, lncRNA:CR43704, lncRNA:CR43715, lncRNA:CR43718, lncRNA:CR43765, lncRNA:CR43794, lncRNA:CR43808, lncRNA:CR43830,
lncRNA:CR43857, lncRNA:CR43892, lncRNA:CR43900, lncRNA:CR43907, lncRNA:CR43911, lncRNA:CR43918, lncRNA:CR43958, lncRNA:CR43994, lncRNA:CR43995, lncRNA:CR44016, lncRNA:CR44032, lncRNA:CR44058, lncRNA:CR44061, lncRNA:CR44068, lncRNA:CR44092, lncRNA:CR44103, lncRNA:CR44127, lncRNA:CR44129, lncRNA:CR44146, lncRNA:CR44172, lncRNA:CR44206, lncRNA:CR44209, lncRNA:CR44218, lncRNA:CR44274, lncRNA:CR44279,
lncRNA:CR44284, lncRNA:CR44288, lncRNA:CR44289, lncRNA:CR44292, lncRNA:CR44294, lncRNA:CR44299, lncRNA:CR44316, lncRNA:CR44334, lncRNA:CR44338, lncRNA:CR44339, lncRNA:CR44344, lncRNA:CR44361, lncRNA:CR44366, lncRNA:CR44369, lncRNA:CR44392, lncRNA:CR44397, lncRNA:CR44398, lncRNA:CR44410, lncRNA:CR44415, lncRNA:CR44440, lncRNA:CR44445, lncRNA:CR44458, lncRNA:CR44466, lncRNA:CR44470, lncRNA:CR44503,
lncRNA:CR44506, lncRNA:CR44517, lncRNA:CR44526, lncRNA:CR44528, lncRNA:CR44539, lncRNA:CR44583, lncRNA:CR44588, lncRNA:CR44593, lncRNA:CR44603, lncRNA:CR44608, lncRNA:CR44628, lncRNA:CR44655, lncRNA:CR44662, lncRNA:CR44679, lncRNA:CR44714, lncRNA:CR44715, lncRNA:CR44717, lncRNA:CR44723, lncRNA:CR44726, lncRNA:CR44727, lncRNA:CR44731, lncRNA:CR44747, lncRNA:CR44749, lncRNA:CR44754, lncRNA:CR44759,
lncRNA:CR44760, lncRNA:CR44762, lncRNA:CR44763, lncRNA:CR44780, lncRNA:CR44782, lncRNA:CR44784, lncRNA:CR44798, lncRNA:CR44805, lncRNA:CR44809, lncRNA:CR44814, lncRNA:CR44825, lncRNA:CR44826, lncRNA:CR44831, lncRNA:CR44833, lncRNA:CR44842, lncRNA:CR44861, lncRNA:CR44868, lncRNA:CR44889, lncRNA:CR44895, lncRNA:CR44904, lncRNA:CR44933, lncRNA:CR44939, lncRNA:CR44945, lncRNA:CR44966, lncRNA:CR44986,
lncRNA:CR44994, lncRNA:CR45005, lncRNA:CR45006, lncRNA:CR45036, lncRNA:CR45047, lncRNA:CR45109, lncRNA:CR45165, lncRNA:CR45168, lncRNA:CR45183, lncRNA:CR45187, lncRNA:CR45201, lncRNA:CR45215, lncRNA:CR45221, lncRNA:CR45251, lncRNA:CR45266, lncRNA:CR45267, lncRNA:CR45277, lncRNA:CR45278, lncRNA:CR45279, lncRNA:CR45297, lncRNA:CR45298, lncRNA:CR45318, lncRNA:CR45324, lncRNA:CR45334, lncRNA:CR45339,
lncRNA:CR45340, lncRNA:CR45354, lncRNA:CR45359, lncRNA:CR45407, lncRNA:CR45421, lncRNA:CR45433, lncRNA:CR45444, lncRNA:CR45463, lncRNA:CR45465, lncRNA:CR45478, lncRNA:CR45480, lncRNA:CR45541, lncRNA:CR45569, lncRNA:CR45583, lncRNA:CR45588, lncRNA:CR45607, lncRNA:CR45632, lncRNA:CR45670, lncRNA:CR45679, lncRNA:CR45684, lncRNA:CR45717, lncRNA:CR45820, lncRNA:CR45884, lncRNA:CR45893, lncRNA:CR45936,
lncRNA:CR45937, lncRNA:CR45939, lncRNA:CR45973, lncRNA:CR46006, lncRNA:CR46013, lncRNA:CR46075, lncRNA:CR46085, lncRNA:CR46112, lncRNA:CR46142, lncRNA:CR46198, lncRNA:CR46204, lncRNA:CR46219, lncRNA:CR46229, lncRNA:CR46250, lncRNA:CR46257, lncRNA:CR46258, lncRNA:CR46265, lncRNA:CR46336, lncRNA:Hsromega, lncRNA:iab4, lncRNA:iab8, lncRNA:roX1, lncRNA:TS1, lncRNA:TS14, lncRNA:yar,
Lnk, Lnpk, loaf, lobo, loco, lok, lola, lolal, lost, Loxl1, LPCAT, Lpin, LpR2, lqf, lqfR, Lrch, LRP1, Lrp4, Lrr47, Lrrk, Lsd-1, Lsd-2, LSm1, Lsm12a, LSm7,
Ltn1, LTV1, lute, LysB, LysRS, LysX, m-cup, M6, maca, mAcon2, Mad, mad2, Maf1, mago, magu, mahj, mam, mamo, MAN1, Manf, Map205, MAPk-Ak2, Mapmodulin, Marf1, mars,
mask, Mat1, Mat89Ba, mats, Mau2, Max, mbc, MBD-R2, mbf1, mbm, Mbs, mbt, Mccc1, Mccc2, Mcm10, Mcm2, Mcm3, Mcm5, Mcm7, MCPH1, Mctp, MCTS1, MCU, mdlc, mdu,
mdy, Med, MED1, MED10, MED14, MED15, MED17, MED19, MED21, MED22, MED25, MED27, MED4, MED6, MED7, MED9, Mef2, mEFTs, mEFTu1, Megf8, mei-38, mei-S332, mei-W68, Meics, Mekk1,
Meltrin, Membrin, Men, Men-b, MEP-1, MESK2, MESR3, MESR4, MESR6, Mettl2, Mettl4, Mettl5, mew, Mfe2, mfr, mfrn, MFS10, MFS15, MFS16, MFS17, MFS3, Mgat1, Mgat2, Mgat4a, mge,
Mgstl, mh, Mhcl, Mi-2, mia, mib1, Mic26-27, mid, Mid1, mIF2, milt, mim, mip120, mip40, miple2, Mipp2, mir-1003, mir-1008, mir-11182, mir-133, mir-13b-2, mir-14, mir-2493, mir-2497, mir-2499,
mir-2501, mir-282, mir-303, mir-308, mir-34, mir-3643, mir-3645, mir-4911, mir-4912, mir-4918, mir-4940, mir-4942, mir-4949, mir-4955, mir-4957, mir-4968, mir-4974, mir-4977, mir-4978, mir-4980, mir-4981, mir-4985, mir-8, mir-9374, mir-9377,
mir-9384, mir-966, mir-967, mir-982, mir-986, mir-994, mir-995, mir-ban, mir-iab-8, Mitofilin, Mkk4, MKP-4, Mkrn1, Mks1, Mlc-c, mld, mldr, mlt, MME1, Mmp1, Mms19, mms4, mmy, mnb, mnd,
MnM, Mnn1, Mnr, Mnt, Mob2, Mob4, Moca-cyp, Mocs1, mod, mod(mdg4), modSP, Moe, moi, mol, Mon1, Mondo, mor, Mov10, Mp, MP1, Mpc1, Mpcp2, Mpp6, Mppe, Mps1,
MRG15, Mrgn1, mri, mrj, Mrm2, mrn, MRP, Mrp4, mRpL1, mRpL10, mRpL11, mRpL13, mRpL16, mRpL17, mRpL2, mRpL22, mRpL3, mRpL32, mRpL33, mRpL34, mRpL39, mRpL4, mRpL40, mRpL41, mRpL42,
mRpL43, mRpL44, mRpL47, mRpL48, mRpL52, mRpL53, mRpL54, mRpL55, mRpL9, mRpS10, mRpS11, mRpS14, mRpS16, mRpS17, mRpS18C, mRpS25, mRpS26, mRpS28, mRpS29, mRpS30, mRpS6, mrt, Mrtf, mrva, ms(3)K81,
MSBP, msi, msk, msl-1, msl-2, msn, Msp300, mspo, msps, MsR1, MsrA, Mst36Fa, Mst84Db, Mst85C, Mt2, mt:ATPase6, mt:ATPase8, mt:CoI, mt:CoII, mt:CoIII, mt:lrRNA, mt:ND1, mt:ND3, mt:ND5, mt:ori,
mt:tRNA:Ala-TGC, mt:tRNA:Arg-TCG, mt:tRNA:Asp-GTC, mt:tRNA:Cys-GCA, mt:tRNA:Gln-TTG, mt:tRNA:Glu-TTC, mt:tRNA:Gly-TCC, mt:tRNA:His-GTG, mt:tRNA:Leu-TAA, mt:tRNA:Leu-TAG, mt:tRNA:Lys-CTT, mt:tRNA:N, mt:tRNA:Phe-GAA, mt:tRNA:Pro-TGG, mt:tRNA:Ser-GCT, mt:tRNA:Ser-TGA, mt:tRNA:Trp-TCA, mt:tRNA:Tyr-GTA, mt:tRNA:Val-TAC, MTA1-like, Mtap, mtd, mTerf3, mTerf5, MTF-1,
mtgo, mth, Mthfs, mthl1, mthl10, mthl14, mthl2, mthl7, mthl9, Mtl, Mtmr6, MtnA, mTor, Mtp, Mtpalpha, MTPAP, mts, mtSSB, mTTF, mu2, mub, muc, Muc12Ea, mud, Mur11Da,
Mur2B, mus101, mus201, mus301, mus304, mus81, mute, Muted, Mvb12, Mvd, Mvk, Mvl, Myb, Mybbp1A, Myd88, myo, Myo31DF, Myo61F, Myo95E, MYPT-75D, mys, Mys45A, Myt1, N, Naa15-16,
Naa20A, Naa30A, Naa40, Naa60, Naa80, Naam, Nab2, nac, Nacalpha, nAChRalpha7, nAChRbeta3, NaCP60E, Nadk1b, Nadk2, Nadsyn, nan, nanos, NANS, Nap1, NaPi-III, Naprt, Nasp, NAT1, Naus, Naxe,
Nazo, nbs, NC2alpha, Ncc69, ncd, nclb, ncm, Ncoa6, Nct, ND-13A, ND-13B, ND-15, ND-18, ND-20, ND-23, ND-24, ND-30, ND-39, ND-42, ND-75, ND-ASHI, ND-B14, ND-B14.7, ND-B8, ND-MLRQ,
ND-MNLL, ND-MWFE, ND-PDSW, ND-SGDH, Ndae1, Ndc1, Ndc80, Ndf, Ndfip, Neb-cGP, Nedd4, Nedd8, nej, Nelf-A, Nelf-E, Nemp, nemy, Neos, Nep1, Nepl16, Nepl19, Nepl20, Nepl4, Nepl8, nerfin-2,
nero, nesd, NetA, neur, Neurl4, Nf-YA, Nf-YB, Nf-YC, Nf1, NFAT, Nha2, Nhe2, Nhe3, NHP2, NijB, Nin, NiPp1, Nipsnap, NK7.1, NKAIN, NLaz, Nlg3, nmd, Nmd3, Nmda1,
nmdyn-D6, Nmnat, nmo, Nnk, Nnp-1, noc, nocte, nod, nolo, Non1, nonA, nonA-l, Nop10, Nop17l, nop5, Nop56, Nop60B, nopo, Nopp140, norpA, Nos, Nost, Not1, Not10, Not11,
Np, Npc1a, Npc2a, Npc2b, Npc2e, Nph, Npl4, Nprl3, Nrg, Nrt, nrv1, nrv2, nrv3, Nrx-IV, Ns1, NSD, Nse1, Nsf2, nsl1, Nt5a, Nt5c, Ntf-2, Ntf-2r, NTPase, NtR,
Nuak, Nubp1, Nubp2, NUCB1, nudC, nudE, nuf, Nuf2, Nufip, Nulp1, numb, Nup153, Nup154, Nup160, Nup205, Nup214, Nup35, Nup358, Nup37, Nup44A, Nup50, Nup54, Nup58, Nup62, Nup93-1,
Nup98-96, Nurf-38, nwk, nxf2, Nxf3, nxf4, nyo, O-fut2, Oat, Oatp30B, Oatp58Dc, Oatp74D, obe, Obp28a, Obp99b, Obp99d, obst-A, oc, ocm, Ocrl, Oct-TyrR, Oda, OdsH, Oga, Ogdh,
ogre, olf186-M, olf413, Oli, omd, opa, Opbp, opm, Or59a, Or63a, Or67b, Or83a, Or88a, Or98P, Orai, orb, orb2, Orc4, Orc5, Orcokinin, ORMDL, Os-C, osa, Oseg2, osi,
Osi2, Osi8, OstDelta, osy, OtopLa, otp, out, ova, ovo, ox, OXA1L, oys, p, p120ctn, p23, p24-1, p38b, p47, p53, P58IPK, P5CDh1, P5cr-2, pAbp, pad, Paf-AHalpha,
Paip1, Paip2, Pak3, Pal1, pan, PAN2, PAN3, Panx, PAPLA1, par-1, pasha, pasi1, Pask, Pat1, path, Patj, Patr-1, Patronin, Pax, pbl, Pbp49, Pbp95, Pc, PCB, Pcd,
Pcf11, pch2, Pcif1, Pcl, pcm, PCNA2, pcs, Pcyt1, PDCD-5, Pde11, Pde1c, Pde6, Pde8, Pde9, pdgy, Pdk, pdm3, Pdp, Pdp1, Pdss2, Pdxk, PDZ-GEF, PEK, pelo, pen-2,
peng, Pep, per, pes, Pex1, Pex10, Pex11ab, Pex11c, Pex14, Pex19, Pex3, Pex5, Pex6, Pez, Pfas, Pfdn5, Pfdn6, Pfrx, Pgant1, Pgant4, Pgant5, Pgant7, Pgant9, PGAP1, Pgd,
Pgi, Pgk, Pglym78, PGRP-LA, PGRP-LD, PGRP-LE, PGS1, ph-p, Phax, Phb2, PheRS-m, Phf7, PhKgamma, Phm, pho, phr, phtf, phu, phyl, PI31, Pi3K21B, Pi3K68D, Pi3K92E, Pi4KIIalpha, Pi4KIIIalpha,
pico, Piezo, Pif1, Pif1A, Pif1B, PIG-A, PIG-B, PIG-C, PIG-F, PIG-H, PIG-L, PIG-N, PIG-P, PIG-Q, PIG-T, PIG-Wb, pigeon, pigs, pim, Pink1, Pino, pins, pippin, Pis, Pisd,
pit, Pits, Pitslre, pix, pk, Pka-C1, Pka-C3, Pka-R1, Pka-R2, pkaap, Pkc98E, PKD, Pkn, Plc21C, Pldn, PlexB, Pli, pll, Plod, Plp, plu, plum, plx, PMCA, Pmi,
Pmm2, PMP34, Pms2, png, Pngl, PNKP, PNPase, pnr, pns, pnt, pnut, PNUTS, Poc1, pod1, Pof, PolA1, PolA2, PolD2, POLDIP2, PolG2, PolI, polo, PolQ, Polr1A, Polr1B,
Polr1C, Polr1D, Polr1E, Polr1F, Polr1H, Polr2D, Polr2E, Polr2F, Polr2G, Polr2H, Polr2I, Polr2M, Polr3A, Polr3H, Polr3I, PolrMT, polybromo, PolZ1, PolZ2, Pomp, pon, Pop1, Pop2, Pop4, por,
porin, Pp1-87B, Pp1alpha-96A, Pp2A-29B, Pp2B-14D, Pp4-19C, Ppa, Ppat-Dpck, Ppcdc, Pph13, ppk24, ppk29, ppl, PPO3, PPP4R2r, pps, Ppt2, PpV, pr, prage, PRAS40, prd, prd1, pre-mod(mdg4)-AA, pre-mod(mdg4)-B,
pre-mod(mdg4)-G, pre-mod(mdg4)-H, pre-mod(mdg4)-I, pre-mod(mdg4)-J, pre-mod(mdg4)-K, pre-mod(mdg4)-L, pre-mod(mdg4)-N, pre-mod(mdg4)-O, pre-mod(mdg4)-P, pre-mod(mdg4)-T, pre-mod(mdg4)-Z, Prestin, primo-1, Prip, PRL-1, Proc-R, prod, promL, Prosalpha3, Prosalpha5, Prosap, Prosbeta1, Prosbeta2R2, Prosbeta4, Prosbeta5,
Prosbeta6, Prosbeta7, Prp16, Prp19, Prp3, Prp31, Prp38, Prp40, Prp4k, Prp5, Prp6, Prps, Prtl99C, Prx2, Prx5, Psa, Psc, Psf1, Psf2, Psf3, PsGEF, Psi, psidin, PSMG1, psq,
pst, Pten, pths, Ptip, PTP-ER, Ptp10D, Ptp52F, Ptp61F, Ptp69D, Ptp99A, Ptpa, Ptpmeg, Ptpmeg2, PTPMT1, Ptth, Ptx1, Pu, puc, puf, pum, puml, Pur-alpha, Pura, Pus1, Pus10,
Pus7, put, Pvf1, Pvr, px, pxb, PXo, Pxt, pyd, pygo, PyK, Pym, pyr, Pyroxd1, pzg, QIL1, qkr54B, qkr58E-1, qkr58E-2, qless, qm, qsm, r, r-l, r2d2,
Rab10, Rab11, Rab14, Rab18, Rab19, Rab2, Rab23, Rab26, Rab30, Rab32, Rab39, Rab5, Rab7, Rab8, Rab9, Rab9E, Rabex-5, RabGGTa, RabX6, Rac1, Rack1, Rad1, Rad9, Rae1, Raf,
RAF2, RagA-B, RagC-D, Rai1, Rala, Ran, Ranbp21, RanBP3, RanGAP, Rap1, ras, Ras64B, RasGAP1, raskol, RASSF8, Rat1, Ravus, raw, rb, Rbbp5, Rbcn-3A, Rbcn-3B, Rbf, Rbfox1, Rbm13,
Rbp1, Rbp1-like, Rbsn-5, Rca1, Rcc1, Rcd-1, Rchy1, rdgA, rdgB, rdgBbeta, rdx, Reck, RecQ5, red, ReepA, ReepB, REG, Reg-2, Reg-5, Regnase-1, regucalcin, Rel, Remo, rempA, Reph,
Reps, rept, REPTOR, REPTOR-BP, retm, retn, Rev1, RfC38, RfC4, RFeSP, Rfx, rg, Rgl, rgn, rgr, Rh4, Rh5, Rhau, Rheb, rho, rho-6, rho-7, Rho1, RhoBTB, RhoGAP100F,
RhoGAP15B, RhoGAP16F, RhoGAP18B, RhoGAP19D, RhoGAP54D, RhoGAP68F, RhoGAP71E, RhoGAP92B, RhoGAP93B, RhoGAPp190, RhoGEF3, RhoGEF4, RhoL, RhoU, rib, Ric, RIC-3, ric8a, rictor, Rif1, rig, Rilpl, Rim2, rin, Rint1,
RIOK2, Rip11, Ripalpha, Rlip, Rm62, Rme-8, RN-tre, RNASEK, RNaseMRP:RNA, Rnb, Rnf11, RNF220, rngo, rnh1, Rnp4F, ro, robl62A, robls54B, robo1, robo2, Roc1a, Roc2, Roe1, roh, Rok,
Root, Rop, roq, RPA1, RpL10Ab, RpL11, RpL13, RpL13A, RpL14, RpL17, RpL18A, RpL19, RpL22, RpL23, RpL23A, RpL24, RpL24-like, RpL26, RpL27, RpL27A, RpL28, RpL29, RpL3, RpL30, RpL31,
RpL32, RpL34b, RpL35, RpL35A, RpL36, RpL36A, RpL37-1, RpL37A, RpL38, RpL41, RpL5, RpL6, RpL7, RpL7A, RpL8, RpL9, RpLP0, RpLP0-like, RpLP2, Rpn1, Rpn10, Rpn13, Rpn2, Rpn5, Rpn6,
Rpn8, Rpp20, Rpp21, Rpp30, RpS10a, RpS10b, RpS11, RpS14a, RpS14b, RpS15, RpS15Aa, RpS16, RpS17, RpS18, RpS19a, RpS19b, RpS2, RpS20, RpS21, RpS23, RpS25, RpS27, RpS27A, RpS28a, RpS28b,
RpS29, RpS3, RpS30, RpS3A, RpS4, RpS5a, RpS6, RpS7, RpS8, RpS9, Rpt3, Rpt4, Rpt4R, Rpt5, Rpt6, Rrp1, Rrp42, Rrp5, Rrp6, Rs1, Rsbp15, Rsph3, rst, rswl, Rtel1,
Rtf1, RtGEF, Rtnl1, rtv, Rubicon, rumi, rump, rut, rux, RYBP, RyR, S, s-cup, S6k, S6KL, salm, salr, sals, Sam-S, SamDC, Sans, Sap-r, Sap130, Sap47, Sar1,
Sarm, Sas-4, sav, sax, sba, Sbat, sbb, Sbds, Sbf, SC35, scaf, SCaMC, SCAP, SCAR, scaRNA:MeU5-G38, SCCRO, SCCRO3, SCCRO4, sced, Scgbeta, Schip1, schlank, Scm, scny, Scox,
ScpX, Scr, scra, scramb1, scramb2, scrib, Scsalpha1, ScsbetaA, ScsbetaG, scu, scyl, sd, Sdc, SdhB, SdhBL, SdhC, sdk, sds22, sdt, sea, Sec16, Sec22, Sec23, Sec24CD, Sec31,
Sec61alpha, Sec61beta, Sec61gamma, Sec63, SecCl, Secp43, SecS, sei, sel, SelG, SelR, Sema1a, Sema1b, Sema2a, Sema5c, Septin1, Septin2, Septin4, SERCA, Serinc, SerT, sesB, Set, Set2, Setd3,
Setx, SF1, SF2, Sf3a1, Sf3b1, Sf3b5, sfl, Sfmbt, Sfp26Ad, Sfxn1-3, Sfxn2, Sgf11, Sgf29, sgg, sgll, Sgs3, Sgt, Sgt1, Sh, Sh3beta, SH3PX1, shakB, Shark, Shawn, Shc,
shep, shi, Shmt, shn, shot, shrb, Shrm, shtd, sick, side-II, side-V, side-VIII, sif, sigmar, Sik3, Sil1, sim, sima, simj, Sin1, Sin3A, sina, sip2, Sirt1, Sirt2,
Sirt4, Sirt6, Sirt7, Sirup, siz, Sk2, skd, Skel, Skp2, SkpA, SkpB, sktl, sky, slgA, sli, Slik, slim, SLIRP1, SLIRP2, Slmap, slmo, slo, SLO2, Slob, slow,
Slu7, slv, smash, SmB, SMC1, SMC3, SMC5, SmD1, SmD2, SmD3, SmE, SmF, smg, Smg5, Smg6, smo, smog, Sms, Smu1, Smyd4-4, Smyd5, SmydA-3, SmydA-8, snama, Snap29,
Snapin, sncRNA:128, sncRNA:157, sncRNA:204, sncRNA:254, sncRNA:641, sncRNA:649, sncRNA:838, sncRNA:CR43603, sncRNA:CR43701, snf, SNF4Agamma, sno, Snoo, snoRNA:185, snoRNA:229, snoRNA:291, snoRNA:CD-24, snoRNA:CG16892-a, snoRNA:CG43051-a, snoRNA:Dek-a, snoRNA:Edc3-a, snoRNA:gcl-a, snoRNA:M, snoRNA:Me18S-A425,
snoRNA:Me18S-A469, snoRNA:Me18S-C1096, snoRNA:Me18S-C1968, snoRNA:Me18S-C419, snoRNA:Me28S-A1322, snoRNA:Me28S-A2113, snoRNA:Me28S-A2634a, snoRNA:Me28S-A2634b, snoRNA:Me28S-A2634c, snoRNA:Me28S-A774a, snoRNA:Me28S-A774b, snoRNA:Me28S-A982a, snoRNA:Me28S-C2645a, snoRNA:Me28S-C2645b, snoRNA:Me28S-C2645c, snoRNA:Me28S-G2173, snoRNA:Me28S-G3081a, snoRNA:Me28S-G3253, snoRNA:Me28S-G3255a, snoRNA:Me28S-G980, snoRNA:Me28S-U2134a, snoRNA:Me28S-U2134b, snoRNA:Me28S-U3344a, snoRNA:MeU6-A47, snoRNA:nop5-x16-a,
snoRNA:Or-aca1, snoRNA:Or-aca2, snoRNA:Or-aca3, snoRNA:Or-aca4, snoRNA:Or-aca5, snoRNA:Or-CD11a, snoRNA:Or-CD11b, snoRNA:Or-CD11c, snoRNA:Or-CD8, snoRNA:Psi18S-1086, snoRNA:Psi18S-110, snoRNA:Psi18S-1275, snoRNA:Psi18S-1295, snoRNA:Psi18S-1377a, snoRNA:Psi18S-1377b, snoRNA:Psi18S-176, snoRNA:Psi18S-1820, snoRNA:Psi18S-525a, snoRNA:Psi18S-920, snoRNA:Psi18S-996, snoRNA:Psi28S-1175a, snoRNA:Psi28S-1175b, snoRNA:Psi28S-1175c, snoRNA:Psi28S-1232, snoRNA:Psi28S-1837a,
snoRNA:Psi28S-1837b, snoRNA:Psi28S-1837c, snoRNA:Psi28S-2179, snoRNA:Psi28S-2444, snoRNA:Psi28S-2562, snoRNA:Psi28S-2622, snoRNA:Psi28S-2626, snoRNA:Psi28S-2648, snoRNA:Psi28S-291, snoRNA:Psi28S-2949, snoRNA:Psi28S-2996, snoRNA:Psi28S-3305a, snoRNA:Psi28S-3308, snoRNA:Psi28S-3327a, snoRNA:Psi28S-3327b, snoRNA:Psi28S-3342, snoRNA:Psi28S-3405a, snoRNA:Psi28S-3405b, snoRNA:SC35-a, snoRNA:SC35-b, snoRNA:U3:9B, snoRNA:U49:66Da, snoRNA:U49:66Db, Snp, sNPF,
Snrk, snRNA:7SKa, snRNA:U12, snRNA:U1:21D, snRNA:U1:95Ca, snRNA:U4:38AB, snRNA:U4:39B, snRNA:U5:63BC, snRNA:U6:96Ac, snRNA:U7, snRNP-U1-70K, snRNP-U1-C, SNRPG, sns, Snx21, Snx27, Snx3, so, Sobp, Socs16D, Socs36E, Sod3, sog, sol, solo,
sordd1, sordd2, Sos, sotv, Sou, sowah, Sox102F, Sox14, Sox21a, Sox21b, SoxN, Sp1, SP1173, sp3, SP555, spag, SPARC, spas, Spase22-23, Spc105R, Spc25, spd-2, spdi, SpdS, Spec2,
spen, Spf45, spg, spi, spict, spin, Spindly, spirit, Sply, Spn, spn-B, spn-D, spn-E, Spn27A, Spn28Db, Spn55B, Spn77Bb, Spn88Eb, SPoCk, spoon, Spp, SppL, Spps, spri, Sps1,
Spt, Spt-I, Spt20, Spt3, Spt5, Spt6, Spt7, Spx, spz, sqd, Sqor, squ, sr, sra, Sras, Src64B, SREBP, Srg3, srl, srp, Srp14, Srp19, Srp54k, Srp72, SrpRalpha,
Srrm1, Srrm234, srw, Sry-alpha, Sry-beta, Sry-delta, ss, Ssadh, Ssb-c31a, Ssdp, Sse, ssh, Ssl1, ssp2, ssp3, ssp6, SsRbeta, sta, stai, Stam, stan, stas, Stat92E, stau, stc,
step, stg, sti, stil, Sting, Stip1, stj, stl, stmA, strat, Strica, Stt3B, stumps, sturkopf, stwl, stx, sty, Su(dx), Su(fu), Su(H), su(Hw), Su(P), Su(Tpl), Su(var)2-10, Su(var)2-HP2,
Su(var)3-3, Su(var)3-7, su(w[a]), Su(z)12, Su(z)2, sug, Sulf1, Sumo, superdeath, Sur-8, Surf4, Surf6, sut1, Suv3, Svil, svp, svr, sw, Sws1, Swt1, sxc, Sxl, Syb, Sym, Syn2,
Synd, Syngr, Synj, Sys1, Syt12, Syt14, Syx13, Syx16, Syx17, Syx18, Syx1A, t-Grip91, T48, Tab2, tacc, Tace, Taf1, Taf10, Taf11, Taf12, Taf13, TAF1B, TAF1C-like, Taf2, Taf4,
Taf6, Taf9, tai, Tailor, Tak1, tal-1A, tal-2A, tal-3A, tal-AA, Taldo, tamo, Tango10, Tango11, Tango14, Tango2, Tango5, tant, Tao, Tap42, tapas, Tapdelta, tara, Task6, Task7, Tasp1,
tau, tay, Taz, Tb, Tbc1d15-17, Tbc1d22, TBC1D23, TBC1d7, Tbc1d8-9, Tbca, Tbh, Tcs3, Tcs6, Tctp, Tdg, Tdrd3, tea, tefu, Teh1, tei, tej, temp, Ten-a, Tep1, Tep3,
Tep4, Tes, Tet, TFAM, Tfb1, Tfb4, Tfb5, TfIIA-L, TfIIA-S, TfIIEalpha, TfIIS, Tgi, tgo, Tgs1, Tgt, THADA, tHMG1, thoc7, Thor, ths, Tie, Tig, Tim17b, Tim17b1, Tim8,
timeout, Timp, tinc, Tip60, Tis11, tko, Tlk, Tm1, TM4SF, TM9SF2, Tmem214, TMEM216, Tmem43, Tmep, Tmf, Tmhs, tmod, Tmtc1, Tmtc2, Tmtc3, Tmx3, tna, Tnks, Tnpo-SR, Tob,
toc, tok, Toll-7, Tollo, Tom20, Tom40, Tom7, Tomosyn, Top1, Top2, Top3beta, Torsin, TotM, tou, tow, toy, TP53INP, Tpi, Tpl94D, TppII, Tpr2, Tpst, Traf-like, tral, TRAM,
Trap1, trbd, trc, Trc8, Treh, trem, Trf2, Trf4-1, trio, Trissin, Trl, Trm1, Trm7-32, Trmt112, Trmt6, Trmt61, trn, tRNA:Ala-AGC-2-1, tRNA:Ala-AGC-2-8, tRNA:Ala-CGC-1-1, tRNA:Ala-CGC-1-2, tRNA:Ala-CGC-1-3, tRNA:Arg-ACG-1-1, tRNA:Arg-ACG-1-3, tRNA:Arg-CCT-1-2,
tRNA:Arg-CCT-1-3, tRNA:Asp-GTC-1-4, tRNA:Asp-GTC-1-5, tRNA:Asp-GTC-1-6, tRNA:Gln-CTG-4-1, tRNA:Glu-CTC-2-1, tRNA:Glu-CTC-2-2, tRNA:Glu-TTC-1-5, tRNA:Glu-TTC-1-6, tRNA:Gly-GCC-1-13, tRNA:Gly-TCC-1-1, tRNA:His-GTG-1-2, tRNA:His-GTG-1-3, tRNA:His-GTG-1-4, tRNA:His-GTG-2-1Psi, tRNA:Ile-AAT-1-3, tRNA:Ile-AAT-1-4, tRNA:Ile-AAT-1-5, tRNA:Ile-AAT-1-6, tRNA:iMet-CAT-1-4, tRNA:iMet-CAT-1-5, tRNA:Leu-CAA-2-1, tRNA:Leu-CAA-2-3, tRNA:Leu-TAA-2-1, tRNA:Leu-TAG-1-1,
tRNA:Leu-TAG-1-2, tRNA:Lys-CTT-1-1, tRNA:Met-CAT-1-1, tRNA:Phe-GAA-1-4, tRNA:Phe-GAA-1-5, tRNA:Phe-GAA-1-7, tRNA:Pro-AGG-1-2, tRNA:Pro-AGG-1-4, tRNA:Pro-CGG-2-1, tRNA:Pro-CGG-2-3, tRNA:Pro-TGG-1-5, tRNA:Ser-GCT-1-1, tRNA:Ser-GCT-2-4, tRNA:Ser-GCT-2-5, tRNA:Ser-TGA-1-1, tRNA:Ser-TGA-2-1, tRNA:Thr-AGT-1-2, tRNA:Thr-AGT-1-4, tRNA:Thr-AGT-2-1, tRNA:Thr-CGT-1-3, tRNA:Trp-CCA-2-2, tRNA:Trp-CCA-2-4, tRNA:Trp-CCA-2-6, tRNA:Tyr-GTA-1-7, tRNA:Tyr-GTA-1-8,
tRNA:Val-CAC-1-1, trol, Trp1, TrpA1, Trpgamma, Trpm, TrpRS, Trs20, trsn, trx, Trx2, Trxr1, Try29F, Tsc1, Tsen34, Tsf2, Tsp26A, Tsp39D, Tsp42Ed, Tsp42Ee, Tsp42Ef, Tsp47F, Tsp66E, Tsp86D, Tsp96F,
tsr, Tsr1, tst, tsu, Ttc19, Ttd14, tth, ttk, TTLL12, TTLL4A, TTLL5, ttm50, ttv, tty, tub, tud, Tudor-SN, tum, tun, tup, Tusp, tw, TwdlG, twe, tweek,
twf, twi, twit, twr, tws, twy, twz, Txl, tyf, Tyler, TyrRS, tzn, U2af38, U2af50, U3-55K, U4-U6-60K, Uba1, Uba2, Uba3, Uba5, Ubc10, Ubc2, Ubc4, Ubc6, Ubc7,
UbcE2H, UbcE2M, Ube3a, Ube4B, Ubi-p63E, Ublcp1, Ubqn, Ubr1, Ubr3, Ubx, Uch-L5, Uck, udd, Uev1A, Ufd1, Ufl1, Ufsp2, Ugalt, Uggt, UGP, Ugt303B2, Ugt316A1, Ugt35D1, Ugt36A1, Ugt36F1,
Uhg1, Uhg3, Uhg4, Uhg7, Uhg8, Ulp1, unc, unc-104, Unc-115a, unc-119, unc-4, unc-5, Unc-76, uncNacbeta, und, unk, Unr, upd2, Upf1, upSET, UQCR-11, UQCR-14, UQCR-C2, UQCR-Q, uri,
Urm1, Use1, Usf, ush, Usp1, Usp10, Usp12-46, Usp15-31, Usp16-45, Usp2, Usp20-33, Usp32, Usp39, Usp47, Usp7, Usp8, Utx, Uvrag, Uxt, uzip, Vamp7, vap, vari, vas, Vav,
veil, velo, Veneno, ver, vg, Vha100-1, Vha100-2, Vha13, Vha14-1, Vha16-1, Vha26, Vha55, Vha68-1, Vha68-2, VhaAC39-1, VhaAC39-2, VhaAC45, VhaM9.7-a, VhaM9.7-b, VhaPPA1-1, viaf, vib, vig, vig2, vimar,
vir, vir-1, vkg, vlc, vls, Vm32E, Vml, vnc, vnd, Vps16A, Vps26, Vps33B, Vps35, Vps36, Vps37B, Vps39, Vps45, Vps50, Vps52, vret, Vrp1, vsg, Vsx1, Vsx2, vtd,
vvl, w, wac, wake, wal, wap, wapl, wash, WASp, waw, wb, wcy, wda, wdb, wde, Wdfy2, Wdr24, Wdr33, Wdr62, Wdr92, wds, wech, Wee1, wfs1, wg,
wge, wgn, whd, wkd, wmd, Wnk, woc, wrd, wrm1, wrm2, WRNexo, Wsck, wts, wuho, wun, wun2, X11L, X11Lbeta, Xbp1, xit, Xrcc2, Xrp1, yata, yellow-b, yem,
Yeti, yin, yki, YME1L, Yod1, yps, yrt, Ythdc1, Ythdf, ytr, z, Zaf1, ZAP3, Zasp52, Zcchc7, Zdhhc8, zf30C, zfh1, zfh2, Zip102B, Zip42C.1, Zip48C, Zip89B, Zip99C, Ziz,
zld, Zmynd8, ZnT41F, ZnT49B, ZnT77C, zpg, zuc, Zw, Zwilch
